cellular response to misfolded protein
Drosophila melanogaster, Gene Ontology annotations

Any process that results in a change in state or activity of a cell (in terms of movement, secretion, enzyme production, gene expression, etc.) as a result of a misfolded protein stimulus.

Identifier: GO:0071218
Parent terms: is a cellular response to topologically incorrect protein; is a response to misfolded protein
Child terms with annotated genes: nuclear protein quality control by the ubiquitin-proteasome system (1)
Aspect: biological process
Evidence codes: IBA biological aspect of ancestor

Genes annotated directly: involved in, IBA (5):
CG30156, CG3061, CG4880, STUB1, Torsin

Further genes annotated to more specific terms (1):
CG5199
